Disease: SLC35A2-CDG
Species: Homo sapiens
Database: Orphanet rare diseases and associated genes
Description: A rare, congenital disorder of glycosylation characterized by severe or profound global developmental delay, early epileptic encephalopathy, muscular hypotonia, dysmorphic features (coarse facies, thick eyebrows, broad nasal bridge, thick lips, inverted nipples), variable ocular defects and brain morphological abnormalities on brain MRI (cerebral atrophy, thin corpus callosum).
Identifier: ORPHA:356961
Parent terms: is a Other syndrome with a central nervous system malformation as a major feature; is a Congenital disorder of glycosylation with developmental anomaly; is a Disorder of multiple glycosylation; is a Congenital disorder of glycosylation with epilepsy as a major feature; is a Genetic syndrome with a central nervous system malformation as a major feature; is a Rare syndromic intellectual disability without multiple congenital anomalies/dysmorphic syndrome

Associated genes (1):
- SLC35A2 (solute carrier family 35 member A2): disease-causing germline mutation(s), PMID:23561849
